# Small Cell Carcinoma, Esophageal

Organism: Homo sapiens
Source: miEAA, HMDD precursor

microRNAs (5):
hsa-mir-1203, hsa-mir-1249, hsa-mir-3619, hsa-mir-4648, hsa-mir-4664
